filamentous growth of a population of unicellular organisms in response to biotic stimulus
Candida tropicalis MYA-3404, Gene Ontology annotations

The process in which a group of unicellular organisms grow in a threadlike, filamentous shape in response to a biotic (living) stimulus.

Identifier: GO:0036180
Parent terms: is a response to biotic stimulus; is a filamentous growth of a population of unicellular organisms
Aspect: biological process
Evidence codes: IEA electronic annotation

Genes annotated directly: acts upstream of or within, IEA (233):
GUP1, MYO5, RDI1, ZCF5, TEC1, CSH3, NOT4, RVS167, GIR2, ASC1, CMP1, CTRG_03210, FLO8, CTRG_03079, FGR27, VID27, VPS52, PTC1, VPS41, SIT4, CDC5, ROB1, RPL16A, GPI7, CYR1,
KIP4, ZCF39, NBN1, SUV3, TFG1, SRV2, CTRG_05102, SFL2, ESS1, ERG3, BNI1, KAR3, ASH1, ZCF11, FGR16, CTN3, STB5, SUR7, ERG13, HEX3, LPD1, FGR47, DDR48, RFG1, LYS14,
STE13, SPT5, CAS4, PTC8, VPS11, BNA4, RGD1, RAC1, FCY2, ZCF10, SNF2, CTRG_04767, TPI1, KEM1, SOG2, DFG5, CTRG_03419, ENO1, CRZ1, VAC7, RNR1, CWT1, CTRG_01783, KEX2, CSI2,
CTRG_02770, PEP8, FGR34, TAC1, CTRG_05175, POB3, MNN2, ZCF13, ERG1, PPR1, FGR23, AFT2, UME6, PIN4, CTRG_00600, UBR1, PEP7, IAH1, FGR39, ESC4, CTRG_03885, TEA1, FGR2, SSK1, YKT6,
GPA2, CDS1, KIC1, VPS16, CTRG_01371, SSU81, SET3, OCH1, MOB2, RIM8, RAS2, DIP2, SRR1, SIN3, POP2, VPS21, YTM1, ZCF8, CTRG_02408, SPT6, FGR10, FGR29, FGR12, CTA4, BRG1,
MNN9, VPS34, SCH9, RCK2, DCK2, ERG24, BRE1, CDC24, AHR1, APM1, IPT1, SHE3, DAC1, VMA7, KRE5, CPH1, WAL1, SKN7, TPK2, NOC2, ECM4, HGT12, BNI4, SHA3, ADR1,
CHO1, CTRG_03141, SNF4, CCT8, PHHB, PMT6, CPH2, FCR1, CTRG_03204, CBK1, PSD1, ARP2, CTRG_03139, MHP1, FAB1, DCK1, GOA1, CDC42, NOT5, FGR15, HYM1, CHK1, MRP2, CEK2, ERG5,
YPT72, CTRG_04074, CZF1, CTRG_03278, YVH1, SMC5, CDC39, TPS1, ZCF16, RVS161, SNQ2, ZCF29, SUN41, HAL9, CSR1, YAK1, CTRG_04539, FGR41, KRE9, CTRG_02518, SEC3, FGR32, CTRG_05438, SLN1, NAG1,
CTRG_05447, CDC19, CSC25, RAV2, NIK1, FGR3, CEK1, MNS1, CLA4, CTRG_05586, VAC8, ECM25, CTRG_03152, CTRG_05905, SNT1, RSR1, IRS4, ECM29, CCN1, CTRG_04096, PSD2, NDT80, HOG1, ARC40, BMH1,
HDA1, MAL2, RAS1, SSY1, HGC1, SWI1, STE23, ZCF30
